Relations of Homo sapiens CCL15 in MSigDB transcription factor motif sets, through Pathway Commons

CCL15 has its expression controlled by HNF4A; NR2F2; TBP.